# NR4A3 (nuclear receptor subfamily 4 group A member 3)

Organism: Homo sapiens
Source: TFLink, small-scale evidence

Targets (1):
- PPARG (peroxisome proliferator activated receptor gamma): inferred by curator [TRRUST]; PMID 29087512, 18855877
